normal telomeric repeat sequence
Schizosaccharomyces pombe, PomBase single-locus phenotype annotations

A phenotype in which the sequence of the telomeric repeating unit is normal (i.e. identical to that found in wild type).

Identifier: FYPO:0004915
Parent terms: is a normal phenotype

Genes whose perturbation gives this phenotype (2):
- ter1 (ncRNA): ter1-3 (nucleotide_mutation, Not assayed or wild type, Other) PMID:18157152; ter1-6 (nucleotide_mutation, Not assayed or wild type, Other) PMID:18157152
- ccq1 (shelterin complex HEAT repeat subunit Ccq1): ccq1delta (deletion, Other) PMID:26305931
